Organism: Candida dubliniensis CD36
Source: Gene Ontology annotations
Aspect: biological process
Evidence codes: IEA electronic annotation

Genes annotated directly (1):
- CD36_02120 (uncharacterized protein): acts upstream of or within, IEA

Further genes annotated to more specific terms (2):
POX1, PXP2

GO term: fatty acid catabolic process
The chemical reactions and pathways resulting in the breakdown of a fatty acid, any of the aliphatic monocarboxylic acids that can be liberated by hydrolysis from naturally occurring fats and oils. Fatty acids are predominantly straight-chain acids of 4 to 24 carbon atoms, which may be saturated or unsaturated; branched fatty acids and hydroxy fatty acids also occur, and very long chain acids of over 30 carbons are found in waxes.
Identifier: GO:0009062
Synonyms: fatty acid breakdown; fatty acid catabolism; fatty acid degradation
Parent terms: is a fatty acid metabolic process; is a lipid catabolic process; is a monocarboxylic acid catabolic process
Child terms with annotated genes: fatty acid beta-oxidation (2)
